Organism: Mus musculus
Source: Enrichr library Allen Brain Atlas
Set type: genes expressed above or below the brain average in a brain structure
Resource: http://www.brain-map.org/

Up-regulated or higher (301):
Cxcl10, Ino80c, Rnf135, Igsf6, Dppa4, Tmprss11d, Fah, Wif1, Lair1, Nxph4, Cldn8, Scamp4, Foxb1, D2hgdh, Kmt5c, Col4a5, Calcrl, Gpatch2, Lgals3, C1galt1, Aadat, Col19a1, Aida, Nup155, Nrp2,
Wee2, Bet1, Zg16, Nupr1, Rgs1, Tmem145, Sncaip, Mlf1, Fgf23, Mogat2, Mylk, Adcyap1, Dnase1l3, Crip1, Ghrhr, Plac1, Ccne2, Tmprss11a, Foxa1, C2ORF49, Rps27l, Ttll12, Il4ra, Masp2, Serpina11,
Vangl2, Tbrg4, Plekhf2, Igsf10, Chrm5, Birc3, Pla2r1, Lrrc10, Mkrn1, Upk1b, Anks6, Pts, Tmem79, Vkorc1, Arhgap6, C2ORF80, Acrv1, Lrrc42, Mrpl32, Tex11, Arg1, C9ORF171, Etaa1, Chtf18, Cst5,
Lrit2, Mybpc2, Ercc8, Morn3, Rhoc, Zfp354a, Serping1, Cxcl13, Cntn5, Pilra, Mypn, Il6ra, Cd19, Dcn, Hgd, Meox1, Rnf139, Hspa13, Pold2, Grm2, Rnase4, C1qtnf6, Nfil3, Mpzl2, Ntsr1,
Clcc1, Tdrd7, SLCO1A2, Amdhd2, Igf2, Traf3ip2, Afm, Rbmx2, CSHL1, Myl9, Slc25a24, Bdnf, Armcx3, Pglyrp1, Ctxn2, Necap2, SULT1C3, Nmral1, Itln1, Daxx, Hpx, Noxo1, Nhlh1, Emg1, Fgb,
Ggt1, Pitx2, Chrnb1, Art4, Cnga2, Dennd2b, Commd8, B4galt4, Mageb1, Fgf21, Chrna5, Mynn, Gsta3, Foxl1, Me2, Vps16, C1ORF146, Baiap2l2, Pdgfrb, Asb15, Spaca7, Dusp2, Lrit1, Hes7, Tgs1,
Clic6, Fhl5, Slc17a2, Col4a1, Fcgrt, Mrc1, Lrch1, Fgf3, Btla, Tap2, Tmem184b, Krt14, Pwp1, Ccl2, Prom2, Cd74, Ptgds, Unc119, Parvg, Muc13, Chrdl1, Slc16a10, Smpd2, Stk4, Col11a1,
Ahctf1, Vtn, Gpx7, Cartpt, Gdpd3, Mst1, Nlrc4, C2, Pigl, Hif1a, Phospho2, Cldn7, Pla2g10, Brca1, Hoxd10, Cdhr2, Ces4a, Cmklr2, Eng, Nos3, Igbp1, Cp, Akr1b10, Gls, Lysmd3,
Hpn, Ythdf2, Hdc, Cdc42ep5, Nkg7, Dner, Rfx7, Oasl2, Avpr1a, Ryr3, Miox, Stab1, Crip3, Mageb16, Fam181b, Cav1, Lamb2, Ms4a8a, A1bg, Nkain4, Sypl2, Rpp21, Adm, Adam28, Peli2,
Isl2, Cdk20, Cnr2, Edem1, Jph2, Bgn, Fam76b, Pnpla2, Cd44, Gjd4, Slc6a3, G6pc1, Batf3, Hmgcs2, Nipsnap3a, Efcab5, Cdca7, Wdr55, Fam161b, Arpc1b, Myocd, Asf1b, Col4a2, TTC30A, Adamts2,
Hyal1, ZNF454, Crebzf, Srms, Fgf15, Zdhhc4, Or52d1, Trim27, Pla2g4c, Ftcd, Crybg2, C3ORF52, Capn9, Bloc1s1, Cd320, Rwdd4a, Asb9, Smad2, Cst11, Bmp10, Cenpq, Cdk18, Selp, Brd1, Slc13a3,
Enpp1, Emp3, Eml6, Gemin4, Alppl2, Ephx3, Rab30, Actl7b, Vwa1, Slc5a11, PIH1D3, H2az2, C4ORF33, Sema4a, Sell, Egf, Prss50, Apln, Gpr22, Scg2, Mycbpap, Myh7, C6ORF211, Cd180, Dnajb13,
Hyal3

Down-regulated or lower (300):
Lin28a, Bsn, Rnf157, Lipc, Sgpp2, Cfap53, Dact1, Tprg1, Chm, Lmnb1, Snip1, Add3, Lmo1, Pon2, Dnai1, Klf13, Cited1, Klk8, Cfap184, Tsen15, Wdr89, Ccdc91, Npb, Npm3, Sclt1,
Usp26, Dedd2, Glcci1, Jmjd1c, Foxi2, C2ORF43, Sgcd, Safb2, Ncapd3, Tmem170, Tyw1, Lgi1, Ppp5c, Ankrd7, Rhobtb1, Tnfrsf13b, Tesc, Rnf5, Rs1, Kpna4, Hars1, Wnk4, Gpr135, Klf12, Cuedc1,
SIGLEC8, Mtdh, Rbp2, Togaram1, Gdnf, LOC100652824, Sfxn5, Tsen54, Meis2, Jagn1, Stard3, Abhd6, Csad, Gimap6, Ucn, Isg20l2, Ptges, Ripk1, Rps6ka1, Rc3h1, Tmem114, Kcnh5, C3ORF18, Mettl1, Naaladl1,
Jph1, Lrriq3, Unc13d, Taf1c, Pwwp2b, Prss46, KIAA1549L, Virma, Lzts1, Tmem167b, Chst2, Stk10, Map2k7, C9ORF117, Pdcd10, Phospho1, Pdcd2l, Bcor, C14ORF80, Tmem134, Cd8a, Poli, Pkp2, Manea, Pgp,
Zfand1, Tlk1, Grap, Odad3, Acox3, Ybx2, Nsun7, Slc38a9, Gpbar1, Barx1, Zdhhc8, Thsd7a, Dpm1, Wdr64, Il13, Gtpbp3, Adcy9, Galk2, Olfm4, Ttll4, Runx1t1, Bag5, Kctd17, Asxl1, Dcbld2,
Slc17a7, Lin7b, Ccdc60, Entrep2, Mtpap, Cd40lg, Ccdc121, Dclk1, Ndufa8, Twist1, Pde10a, Fem1c, Rnf20, Sgsh, Lrp12, Pspn, Gmppa, Dixdc1, C3ORF20, Nsmce3, Lrrn4, Ctcf, Znhit2, Tent4a, Fktn,
Cpne4, Ift20, Tfap2a, Slc29a2, Mstn, Slc25a40, Ndufb11, Sec23ip, Stac, Ubxn4, Rnf4, Scube2, Piwil2, Fstl4, Pnpla5, Il18rap, Adgrg7, Slc26a9, Cdkn2a, Sertad2, Rpf1, Nit1, Pin4, Prdm10, Plekhg4,
Ift122, Apba2, Peds1, Cdk8, Zfp775, Mnat1, C9ORF114, Parp1, Dgki, Slc30a3, Jam2, Mfap3l, Trpv2, Oit3, Gpr141, Pan2, Cul9, Rft1, Zfp385b, Zfp668, Bcl2l15, Trpa1, Fbxw7, Grk6, Dda1,
Chpf, Polr1e, Pcdhb6, C10ORF107, Pold3, Dcst1, Aloxe3, Or4k5, Pcdha7, Sorbs1, Abo, Plpbp, Tmem63b, Dcaf15, Zfp804a, Mrpl30, Mid1, Dsc1, Ndufs4, Mcat, Pigx, Htr1b, Crb2, Upk3a, Wasf2,
Zfp367, Ier5l, KIAA0586, Mtor, Hspbap1, Amtn, Usp44, Golga1, Slit3, Cplx1, Ttc33, Prpf39, Ncapd2, Tdp2, Eif5b, Atg14, Tbc1d30, Irs2, Ccdc92, Ccdc87, C16ORF46, Dgke, Gemin8, Krt12, Ormdl2,
Klhdc1, Nudt19, Slc45a4, Gtsf1l, Tmem102, Phip, Oaz3, Marchf9, Ppp4r4, Bfsp1, Sgcb, Kcnab1, Eef1akmt2, Tmem129, Nup188, Kif2b, Ndufb6, Nptx1, Iho1, Irf4, Clcnka, Apcs, Khnyn, Ddhd2, Diaph1,
Svopl, Pds5a, Gatad2a, Wscd2, Msh3, Gpatch1, Rrp9, Nploc4, Asprv1, C19ORF18, Sall2, Rp2, Mefv, Lmtk2, Fbxl15, Crebbp, Zbtb25, Pdzd2, Rab4b, Naa30, Zfp62, Styxl2, Yipf3, Pigw, Gramd1b

Gene set: Supramammillary nucleus
